Organism: Candida tropicalis MYA-3404
Source: Gene Ontology annotations
Aspect: biological process
Evidence codes: IEA electronic annotation

Genes annotated directly (1):
- HFL1 (DNA polymerase epsilon noncatalytic subunit): acts upstream of or within, IEA

Further genes annotated to more specific terms (5):
CTRG_01873, CTRG_02083, CTRG_03255, CTRG_03713, CTRG_05367

GO term: regulation of mitochondrial gene expression
Any process that modulates the frequency, rate or extent of mitochondrial gene expression. Gene expression is the process in which a gene's coding sequence is converted into a mature gene product (protein or RNA).
Identifier: GO:0062125
Parent terms: is a regulation of gene expression
Regulates: regulates mitochondrial gene expression
Child terms with annotated genes: regulation of mitochondrial translation (5)
